ZNF273 human tf ARCHS4 coexpression
Homo sapiens, Enrichr library ARCHS4 TFs Coexp

Set type: genes whose expression correlates most with the named gene across public RNA-seq samples
Resource: http://amp.pharm.mssm.edu/archs4

Genes (299):
AADACL2, ABC7-42404400C24.1, ABRAXAS1, AC009967.3, AC010886.2, AC016712.1, AC025335.1, AC073065.3, AC083899.1, AC110926.4, AC111200.2, AC136289.1, AC156455.2, ACBD7, ADAMTS4, ADAMTSL3, ADGRD2, AFG2A, AFMID, AL354828.2, ALG14, AP006285.1, AP006285.2, AP4S1, ASB18,
ASB3, ASTN2, ATP1A4, BCAS4, BNIP3P28, C1orf167, C2CD3, C2orf81, C2orf92, C4orf36, C5AR2, C9orf85, CA5A, CA5B, CARD14, CATIP, CCDC122, CCDC170, CCDC24, CCNB3P1, CDHR4, CDKL5, CEACAM22P, CFAP221, CFAP69,
CFAP74, CFAP92, CFAP97D1, CHAF1B, CHRNA7, CHST12, CHST6, CMB9-22P13.1, CMC2, CNKSR3, COX18, CRX, CRYBB2P1, CTB-134H23.3, CTC-281F24.3, CTD-2521M24.4, CYP46A1, CYSLTR1, DCDC1, DHODH, DISP2, DNAAF1, DNAL1, DRC8, DZANK1,
EBPL, EFCAB11, EFCAB12, EFHC1, EIF4E, ELOCP33, ERCC4, EXOSC6, F2RL3, FAAP24, FAM153CP, FAM177A1, FAM221A, FAM228B, FAM9B, FBXL20, FBXO48, FER1L5, FTO, FUT2, GABPB2, GAN, GEMIN6, GLB1L3, GPR82,
GRAMD4P3, GTF2IP7, GTF2IRD2, GYG2P1, HCAR1, HELB, HERC2P5, HERC2P8, HINFP, HMGB1P39, HNRNPA1P54, HTN3, HYKK, IDO2, IFT22, INSYN1, INTU, IQANK1, IZUMO2, KB-1980E6.2, KCNG4, KCTD19, KIF6, KIR3DX1, KPNA5,
LAMB4, LCTL, LINC02210, LRRC36, LRRC57, LRRC74B, LRTOMT, LYPD5, LYRM4, LYRM7, MANSC1, MAS1, MCF2L2, MDS2, METTL21A, METTL2B, MGAT4C, MGC2752, MKRN9P, MOGAT3, MORN3, MPLKIP, MPV17L, MRPS17P1, MTND4P30,
MYCBPAP, NANOG, NEDD4, NEK5, NKAP, NPFFR1, NUGGC, ODF2L, OLA1P2, OLA1P3, OPA3, OR7D2, ORC4, ORC6, P2RX5-TAX1BP3, PAAF1, PACRGL, PCBD2, PCDHA9, PCDHB1, PCDHGA6, PCDHGA8, PDCD6IPP2, PDE11A, PDE4C,
PGBD4, PKD1L2, PMCHL1, POLN, POLR3K, PPP5D1P, PRR19, PSMD9, PTGR2, RAD51D, RBM43, RILPL1, RNFT2, RP1-34L19.1, RP11-111M22.2, RP11-15G8.1, RP11-169L17.3, RP11-231P20.2, RP11-270M14.1, RP11-286N22.8, RP11-2I17.1, RP11-307A17.2, RP11-331G2.6, RP11-44F14.1, RP11-566K19.12,
RP11-570L14.1, RP11-586D19.1, RP11-74M13.4, RP4-701O16.5, RP5-1000K24.2, RPAP2, RPP14, RPS6KA5, RSPH10B, SENP7, SH2D3A, SKA1, SLC25A16, SLC25A45, SLC26A8, SLC35E3, SLC36A2, SLC60A2, SLC9A4, SPACA6, SPATA17, SPATA6L, SPC25, SPINK9, SPIRE2,
SPRYD4, STPG1, SUZ12P1, TBC1D8B, TCEANC2, TCTN2, TERB1, TLCD2, TMEM116, TMEM192, TMEM212, TMEM213, TMEM266, TMEM45A, TMEM68, TOGARAM2, TPTE2P2, TRAPPC2, TRIM72, TRIM73, TRMT10B, TRMT9B, TSLIG3C, TSPAN10, TSPAN19,
TTC16, UQCRHL, USHBP1, USP8, WDPCP, WTIP, XKR9, XPNPEP3, YIPF4, YWHAQP5, ZBTB25, ZBTB8A, ZBTB8B, ZC3H8, ZKSCAN3, ZNF169, ZNF26, ZNF283, ZNF320, ZNF333, ZNF345, ZNF347, ZNF383, ZNF431, ZNF470,
ZNF506, ZNF527, ZNF556, ZNF562, ZNF66, ZNF674, ZNF70, ZNF713, ZNF714, ZNF716, ZNF726, ZNF766, ZNF774, ZNF785, ZNF788P, ZNF793, ZNF8, ZNF814, ZNF844, ZNF850, ZNF891, ZNF969P, ZNF99, ZNHIT3
